Aplasia/Hypoplasia of the testes
Homo sapiens, Human Phenotype Ontology gene annotations

Absence or underdevelopment of the testes.

Identifier: HP:0010468
Synonyms: Absent/small testes; Absent/underdeveloped testes
Parent terms: is a Abnormality of the testis size
Child terms with annotated genes: Decreased testicular size (196); Absent testis (26)

Genes with this phenotype in their diseases (2):
- WRN (WRN RecQ like helicase): Werner syndrome (ORPHA:902, frequent)
- DHX37 (DEAH-box helicase 37): Testicular regression syndrome (ORPHA:983, very frequent)

Further genes annotated to more specific terms (216):
ALMS1, ANOS1, ARL6, ARX, ATRX, AXL, B4GAT1, BBIP1, BBS1, BBS10, BBS12, BBS2, BBS4, BBS5, BBS7, BBS9, BCL11A, BRCA1, BRCA2, BRCC3, BRIP1, CATIP, CCDC141, CCDC28B, CCDC34,
CDK4, CDKN1C, CEP19, CEP290, CFAP418, CFTR, CHD7, CHRM3, CT55, CTDP1, CUL4B, CUL7, CYB5A, CYP11A1, CYP11B1, CYP17A1, CYP19A1, DAZ1, DAZ2, DAZ3, DAZ4, DCAF17, DCC, DDB2, DDX3Y,
DKC1, DMXL2, DNAH10, DNAJC19, DNHD1, DUSP6, EMX2, ERCC2, ERCC3, ERCC4, ERCC5, FAAP100, FAM111A, FANCA, FANCB, FANCC, FANCD2, FANCE, FANCF, FANCG, FANCI, FANCL, FANCM, FBN1, FBXO43,
FEZF1, FGF17, FGF8, FGFR1, FLRT3, FMR1, FOXA2, FSHB, GATA4, GBA2, GCNA, GDF6, GLI2, GLI3, GNRH1, GNRHR, HDAC8, HESX1, HS6ST1, HSD3B2, HSPG2, IFT172, IFT27, IFT74, IL17RD,
KCNJ6, KDM5C, KISS1, KISS1R, KLHL10, LEP, LEPR, LHCGR, LHX4, LZTFL1, MAD2L2, MAGEL2, MAP3K1, MAP3K7, MBTPS2, MCM8, MEIOB, MKKS, MKS1, MOV10L1, MSH5, NAA10, NANOS1, NDN, NDNF,
NHLH2, NPHP1, NR0B1, NR5A1, NSMF, OCA2, OGT, OTX2, PALB2, PDHA2, PHF6, PHF8, PHGDH, PMM2, PNLDC1, POLA1, POU1F1, PQBP1, PROK2, PROKR2, PROP1, RAB18, RAD51, RAD51C, RBBP7,
RBMY1A1, REL, RFWD3, RLIM, RNF113A, RNF212, RPL10, RPL10L, RSPO1, SAMD9, SATB2, SCAPER, SCLT1, SDCCAG8, SEMA3A, SEMA3E, SHOC1, SIM1, SLC29A3, SLC39A4, SLX4, SNRPN, SOHLH1, SOX10, SOX3,
SOX9, SPAG17, SPINK2, SPRY4, SRA1, SRY, STAG3, SYCE1, SYCP3, TAC3, TACR3, TAF4B, TBC1D20, TCTN3, TDRD9, TERB1, TERB2, TEX11, TEX14, TEX15, THOC2, TOGARAM1, TRIM32, TSPY1, TTC8,
TYMS, UBE2T, USP9Y, VAMP7, WDPCP, WDR11, WT1, WWOX, XPA, XPC, XPO1, XRCC2, ZFPM2, ZMYND15, ZPR1, ZSWIM7
